Organism: Homo sapiens
Source: Gene Ontology annotations
Aspect: molecular function
Evidence codes: IBA biological aspect of ancestor; IEA electronic annotation; IMP mutant phenotype

Genes annotated directly (2):
- ADAT1: enables, IMP PMID:10430867; IBA
- ADAT2: enables, IEA

Genes annotated directly: enables, IBA (5):
ADAD1, ADAD2, ADAR, ADARB1, ADARB2

GO term: tRNA-specific adenosine deaminase activity
Catalysis of the reaction: adenosine + H2O = inosine + NH4+, in a tRNA molecule.
Identifier: GO:0008251
Synonyms: tRNA-adenosine deaminase activity
Parent terms: is a adenosine deaminase activity; is a catalytic activity, acting on a tRNA
Child terms with annotated genes: tRNA-specific adenosine-37 deaminase activity (1); tRNA-specific adenosine-34 deaminase activity (1)
